# FOXK1 (forkhead box K1)

Organism: Homo sapiens
Source: ChEA3 tissue library, lymphatic
Content: genes co-expressed with the factor in samples of this tissue

Co-expressed genes (300):
CAMK1D GPR157 HTT MRPL37P1 ANKRD33B ZBTB7A DSTYK NOL9 MTF1 NIFKP4 NPM1P33 STK40 ANKRD34A MTHFR LMTK2 MCEMP1 SYN3 RPL7P32 PGPEP1L AC006014.8 PANK2 PLEKHA3P1 COL9A1 MSS51 MAP3K2
SMIM1 LLNLF-173C4.1 KREMEN1 TAGLN2P1 ATP8A2P2 ABC13-47656900H15.1 TCEA1P4 XXBAC-BCX360G3.2 XXBAC-BPG554J19.2 MTND5P24 SLC49A4 RP11-177C12.1 G6PC2 RP4-778K6.1 ASPDH WIZP1 CH17-64J14.4 HNRNPA3P4 RP11-39C10.1 IGLV1-36 AGBL3 XXBAC-BPG541D20.6 AC005488.11 AP5B1 GPR141
RP11-488C13.1 RP11-290L1.4 MXRA5Y PLPPR3 KRT8P48 BRWD3 RP11-438L7.3 RAB1C CDSN SLC35E1 PIKFYVE TMEM213 RP11-514O12.4 RASGRP4 NUS1P1 ASB18 LIPN SPAST MAVS SOS2 TMEM170B UST ERVFRD-3 PRSS27 AC069368.3
RAB3D SYS1-DBNDD2 EMC3-AS1 ZBTB39 RP11-124D2.7 AC007229.3 RP11-104G3.7 IL6R HRH4 PPP1R14D ZNF716 AGO4 VN1R2 IGF1R TCP11L2 TRIM25 ZNF850 RPL5P4 DOK7 ZNF296 CCDC74BP1 FSD2 KLHL2P1 RP11-212P7.1 BTBD7
RNF24 ASB1 NFAM1 WDR37 TMEM107 DOCK8-AS1 HPS6 IFITM10 IRS2 UBE4B C1orf52 DNAJC5 RABGGTB SLC36A4 LCN15 FOXF2 EFL1P1 POU2F1 MAPK14 RLIMP2 MTO1 CUL3 RP1-76C18.1 SLC36A1 PLPP2
USP32 IL10RB STAG3L1 MTCO1P2 TMC5 PSTK SETP5 MAFG TESMIN REM2 KLC1 LLNLF-173C4.2 ZSCAN22 SSH2 MKNK2 PGPEP1 SMCR8 NR2C2 SLC26A8 CCDC27 RSPH4A C19orf48P GALNT17 RP11-497H16.7 AC004980.7
KIF3A RP11-175P13.3 OR7D2 CEP104 TMEM212 OR5AK4P EXD1 ESYT3 RAB6B SMYD4 AREL1 ADGRE4P PTAFR PAFAH1B1 TREM1 PWWP2A DORIP1 C1orf167 TRO NPM1P14 C1DP1 FBXW2 HTN1 PGR GAS2
CTD-2207L17.1 RBSN RP11-453N18.1 MPP4 CNR2 PRELID3A SLC6A6 LPGAT1 FAABTP RP11-648O15.1 CRIPTOP6 CDC5L ELK4 PGLYRP1 UBAP2L CFAP157 SPPL2B PIGHP1 AC007040.11 HSD17B1 MIGA1 DIXDC1 KMT2D TNRC6B DKC1
CTC1 ZNF554 HOXD4 ZZEF1 SCAND3 CHST15 SIAE SLC16A12 ZC3HAV1 CYP4F22 TMEM268 TAF1D RP11-701H24.9 RASSF2 NAMPTP1 ZMYM2 CSKMT TMED7-TICAM2 RANBP1 SULT1B1 ZNF106 GAS7 TP53I11 ZNF611 TPMTP1
GS1-124K5.12 NDUFS7 CTD-2554C21.1 MYCBPAP MARF1 ZNF675 MIEF2 C12orf76 ZNF658B URAHP ZNF197 CHST11 GNRHR2 RPS7P11 RP11-47G11.2 CCAR1 CCNJ HES7 FLOT2 EEF1A1P5 ERN2 SIX3 ATXN1 RAB31 ZNF652
SLC15A4 ABCC1 TSGA10 CTAGE15 ZNF699 KIAA0513 PRMT3 AVL9 ZGPAT SORT1 YIPF6 HDAC4 POMT2 HIPK2 NIF3L1 GLT1D1 C5AR1 RPL21 BTBD19 ZNF788P CERK TMEM169 EIF4A2 GNL3 PHF21A
LRFN3 WIPF2 RP11-93O17.2 GDPD1 RACK1 AAK1 NACC2 CTD-2006C1.13 ARHGEF18 SPECC1L-ADORA2A H3P6 RP4-775C13.2 DNM3 EXTL3 RPL23A IGHVIII-47-1 CAPN7 SEMA4D CBL PIGPP4 ZXDC INSYN2A IGKV2D-19 RP11-61G24.1 XXBAC-BPG16N22.5
